Organism: Mus musculus
Source: miEAA, NPInter precursor

microRNAs (1):
mmu-mir-208b

microRNA set: NONMMUG009552
